TG(15:0/20:5(5Z,8Z,11Z,14Z,17Z)/22:6(4Z,7Z,10Z,13Z,16Z,19Z))
Homo sapiens, Harmonizome dataset HMDB Metabolites of Enzymes

Link: http://www.hmdb.ca/metabolites/HMDB43741
Set type: metabolite
Association: protein-metabolite associations by manual literature curation
Measurement: association by literature curation

Genes (34):
- APOA1 (apolipoprotein A1)
- APOA4 (apolipoprotein A4)
- APOA5 (apolipoprotein A5)
- APOB (apolipoprotein B)
- APOC3 (apolipoprotein C3)
- APOE (apolipoprotein E)
- CD36 (CD36 molecule (CD36 blood group))
- CEL (carboxyl ester lipase)
- CES1 (carboxylesterase 1)
- CETP (cholesteryl ester transfer protein)
- CPT1A (carnitine palmitoyltransferase 1A)
- CPT1B (carnitine palmitoyltransferase 1B)
- CPT2 (carnitine palmitoyltransferase 2)
- DGAT1 (diacylglycerol O-acyltransferase 1)
- DGAT2 (diacylglycerol O-acyltransferase 2)
- LIPA (lipase A, lysosomal acid type)
- LIPC (lipase C, hepatic type)
- LIPE (lipase E, hormone sensitive type)
- LIPF (lipase F, gastric type)
- LIPG (lipase G, endothelial type)
- LPL (lipoprotein lipase)
- MGLL (monoglyceride lipase)
- MOGAT1 (monoacylglycerol O-acyltransferase 1)
- MOGAT2 (monoacylglycerol O-acyltransferase 2)
- MOGAT3 (monoacylglycerol O-acyltransferase 3)
- MTTP (microsomal triglyceride transfer protein)
- P4HB (prolyl 4-hydroxylase subunit beta)
- PLB1 (phospholipase B1)
- PNLIP (pancreatic lipase)
- PNLIPRP1 (pancreatic lipase related protein 1)
- PNLIPRP2 (pancreatic lipase related protein 2 (gene/pseudogene))
- PNPLA3 (patatin like domain 3, 1-acylglycerol-3-phosphate O-acyltransferase)
- PNPLA4 (patatin like domain 4, phospholipase and triacylglycerol lipase)
- SLC27A1 (solute carrier family 27 member 1)
